Phenotype: increased neuron apoptosis
Species: Mus musculus
Database: Mouse Genome Informatics, Mammalian Phenotype annotations of single-gene genotypes
Description: increase in the number of neurons undergoing programmed cell death
Identifier: MP:0003203
Synonyms: increased neuronal apoptosis; increased neuronal cell death
Parent terms: is a abnormal neuron apoptosis; is a increased apoptosis
Child terms with annotated genes: increased susceptibility to neuronal excitotoxicity (35)

Genes whose perturbation gives this phenotype (112):
- Apaf1 (apoptotic peptidase activating factor 1): Apaf1<Gt(IRESBetageo)XIX18Pgr>/Apaf1<Gt(IRESBetageo)XIX18Pgr> PMID:16917506
- Apc2 (APC regulator of WNT signaling pathway 2): Apc2<tm1Mno>/Apc2<tm1Mno> PMID:22573669
- Arfgef1 (ARF guanine nucleotide exchange factor 1): Arfgef1<Gt(CSH465)Byg>/Arfgef1<Gt(CSH465)Byg> PMID:28414797
- Arhgap1 (Rho GTPase activating protein 1): Arhgap1<tm1Yizh>/Arhgap1<tm1Yizh> PMID:16157885
- Astn1 (astrotactin 1): Astn1<tm1Hatn>/Astn1<tm1Hatn> PMID:11861479
- Atp6v0a1 (ATPase, H+ transporting, lysosomal V0 subunit A1): Atp6v0a1<em2Hisa>/Atp6v0a1<em2Hisa> PMID:33833240
- Atp7a (ATPase, copper transporting, alpha polypeptide): Atp7a<Mo-ms>/Y PMID:19375486
- Atxn2l (ataxin 2-like): Atxn2l<em1Aub>/Atxn2l<em1Aub> PMID:32698485
- B3gnt2 (UDP-GlcNAc:betaGal beta-1,3-N-acetylglucosaminyltransferase 2): B3gnt2<Gt(KST308)Byg>/B3gnt2<Gt(KST308)Byg> PMID:15728829
- Bbs1 (Bardet-Biedl syndrome 1): Bbs1<tm1Vcs>/Bbs1<tm1Vcs> PMID:23160237
- Bcl2l1 (BCL2-like 1): Bcl2l1<tm1Dlo>/Bcl2l1<tm1Dlo> PMID:9096145
- Bdnf (brain derived neurotrophic factor): Bdnf<tm1Jae>/Bdnf<tm1Jae> PMID:10995552; Bdnf<tm1Par>/Bdnf<tm1Par> PMID:10681461
- bella: bella/bella PMID:22028674
- Braf (B-Raf proto-oncogene, serine/threonine kinase): Braf<tm1.1Sva>/Braf<tm1.1Sva> PMID:17396120; Braf<tm1.1Wds>/Braf<tm1.1Wds> PMID:17396120
- Btg1 (BTG anti-proliferation factor 1): Btg1<tm1Ftir>/Btg1<tm1Ftir> PMID:22969701
- Caprin1 (cell cycle associated protein 1): Caprin1<tm1Mtok>/Caprin1<tm1Mtok> PMID:20861386
- Cdk5rap2 (CDK5 regulatory subunit associated protein 2): Cdk5rap2<an>/Cdk5rap2<an> PMID:20460369
- Cep55 (centrosomal protein 55): Cep55<tm1a(EUCOMM)Hmgu>/Cep55<tm1a(EUCOMM)Hmgu> PMID:32269212
- Cers1 (ceramide synthase 1): Cers1<tm1.1Kwi>/Cers1<tm1.1Kwi> PMID:23074226
- Chrna7 (cholinergic receptor, nicotinic, alpha polypeptide 7): Chrna7<tm2Bay>/Chrna7<tm2Bay> PMID:10800961
- Cit (citron): Cit<tm1Fdc>/Cit<tm1Fdc> PMID:12432070
- Clp1 (CLP1, cleavage and polyadenylation factor I subunit): Clp1<tm1.1Pngr>/Clp1<tm1.1Pngr> PMID:24766809
- Copb2 (COPI coat complex subunit beta 2): Copb2<em1Rstot>/Copb2<em2Rstot> PMID:29036432
- Coq9 (coenzyme Q9): Coq9<tm1.1Lcl>/Coq9<tm1.1Lcl> PMID:23255162
- Cx3cr1 (C-X3-C motif chemokine receptor 1): Cx3cr1<tm1Litt>/Cx3cr1<tm1Litt> PMID:16732273
- Dnmt1 (DNA methyltransferase 1): Dnmt1<em2Jiemw>/Dnmt1<+> PMID:34516921
- Dusp1 (dual specificity phosphatase 1): Dusp1<tm1Brv>/Dusp1<tm1Brv> PMID:20702711
- Dync1h1 (dynein cytoplasmic 1 heavy chain 1): Dync1h1<tm1.1Ics>/Dync1h1<+> PMID:36933672
- Efhd1 (EF hand domain containing 1): Efhd1<em1Wei>/Efhd1<em1Wei> PMID:32414840
- Elavl4 (ELAV like RNA binding protein 4): Elavl4<tm1Okn>/Elavl4<tm1Okn> PMID:15764704
- Eml1 (echinoderm microtubule associated protein like 1): Eml1<heco>/? PMID:24859200
- Epm2a (epilepsy, progressive myoclonic epilepsy, type 2 gene alpha): Epm2a<tm1Kzy>/Epm2a<tm1Kzy> PMID:12019206
- Erbb3 (erb-b2 receptor tyrosine kinase 3): Erbb3<tm1Cbm>/Erbb3<tm1Cbm> PMID:9338783; Erbb3<tm2Cbm>/Erbb3<tm2Cbm> PMID:9338783
- G3bp1 (G3BP stress granule assembly factor 1): G3bp1<tm1Tazi>/G3bp1<tm1Tazi> PMID:16166649
- Gfra3 (glial cell line derived neurotrophic factor family receptor alpha 3): Gfra3<tm1Hmd>/Gfra3<tm1Hmd> PMID:10482239
- Gpx1 (glutathione peroxidase 1): Gpx1<tm1Kola>/Gpx1<tm1Kola> PMID:11579147
- Gstm1 (glutathione S-transferase, mu 1): Gstm1<tm1Gcw>/Gstm1<tm1Gcw> PMID:20178820
- Hax1 (HCLS1 associated X-1): Hax1<tm1Jni>/Hax1<tm1Jni> PMID:18288109
- Hpdl (4-hydroxyphenylpyruvate dioxygenase-like): Hpdl<em1Jgg>/Hpdl<em1Jgg> PMID:33188300
- Igf1 (insulin-like growth factor 1): Igf1<tm1Arge>/Igf1<tm1Arge> PMID:11567053
- Il34 (interleukin 34): Il34<tm1b(EUCOMM)Wtsi>/Il34<tm1b(EUCOMM)Wtsi> PMID:22729249
- Immt (inner membrane protein, mitochondrial): Immt<Gt(AW0256)Wtsi>/Immt<+> PMID:36974636
- Insm1 (insulinoma-associated 1): Insm1<tm1.1Jga>/Insm1<tm1.1Jga> PMID:21284846
- Kdm2a (lysine (K)-specific demethylase 2A): Kdm2a<tm1d(KOMP)Mtok>/Kdm2a<tm1d(KOMP)Mtok> PMID:25463925
- Kidins220 (kinase D-interacting substrate 220): Kidins220<tm1.2Fces>/Kidins220<tm1.2Fces> PMID:22048155
- Kif20b (kinesin family member 20B): Kif20b<magoo>/Kif20b<magoo> PMID:24173802
- Kras (Kras proto-oncogene, GTPase): Kras<tm1Mok>/Kras<tm1Mok> PMID:9294608
- Lancl1 (LanC (bacterial lantibiotic synthetase component C)-like 1): Lancl1<tm1.1Pfw>/Lancl1<tm1.1Pfw> PMID:25158856
- Lbr (lamin B receptor): Lbr<Gt(XE569)Byg>/Lbr<Gt(XE569)Byg> PMID:18621876
- Lig4 (ligase IV, DNA, ATP-dependent): Lig4<tm1Icrf>/Lig4<tm1Icrf> PMID:11040211
- Lncbar: Lncbar<em1Bcgen>/Lncbar<em1Bcgen> PMID:35020876
- Marveld1 (MARVEL (membrane-associating) domain containing 1): Marveld1<tm1.2Liy>/Marveld1<tm1.2Liy> PMID:30250269
- Mast1 (microtubule associated serine/threonine kinase 1): Mast1<em1Dak>/Mast1<em1Dak> PMID:30449657; Mast1<em1Dak>/Mast1<+> PMID:30449657
- Mboat7 (membrane bound O-acyltransferase domain containing 7): Mboat7<tm1Arai>/Mboat7<tm1Arai> PMID:23097495
- Mcph1 (microcephaly, primary autosomal recessive 1): Mcph1<tm1.1Zqw>/Mcph1<tm1.1Zqw> PMID:21947081
- Mir124a-1 (microRNA 124a-1): A930011O12Rik/Mir124a-1<tm1Tfur>/A930011O12Rik/Mir124a-1<tm1Tfur> PMID:21857657
- Mir124a-1hg (Mir124-1 host gene (non-protein coding)): Mir124a-1hg<tm1Tfur>/Mir124a-1hg<tm1Tfur> PMID:21857657
- Mir592 (microRNA 592): Mir592<em1Jzhan>/Mir592<em1Jzhan> PMID:35365601
- Mks1 (MKS transition zone complex subunit 1): Mks1<tm1a(EUCOMM)Wtsi>/Mks1<tm1a(EUCOMM)Wtsi> PMID:23454480
- Mocs2 (molybdenum cofactor synthesis 2): Mocs2<tm1(KOMP)Vlcg>/Mocs2<tm1(KOMP)Vlcg> PMID:27138983; Mocs2<tm1(KOMP)Vlcg>/Mocs2<+> PMID:27138983
- Morc2a (microrchidia 2A): Morc2a<em1Snupy>/Morc2a<+> PMID:34695197
- Nova1 (NOVA alternative splicing regulator 1): Nova1<tm1Rbd>/Nova1<tm1Rbd> PMID:10719891
- Nr4a3 (nuclear receptor subfamily 4, group A, member 3): Nr4a3<tm1Omc>/Nr4a3<tm1Omc> PMID:15456880
- Ntrk1 (neurotrophic tyrosine kinase, receptor, type 1): Ntrk1<em1Krvl>/Ntrk1<em1Krvl> PMID:36730190
- Oxr1 (oxidation resistance 1): Oxr1<tm1a(EUCOMM)Wtsi>/Oxr1<tm1a(EUCOMM)Wtsi> PMID:26668325
- Pafah1b1 (platelet-activating factor acetylhydrolase, isoform 1b, subunit 1): Pafah1b1<tm1Awb>/Pafah1b1<+> PMID:16107726
- Parl (presenilin associated, rhomboid-like): Parl<tm1.1Bdes>/Parl<tm1.1Bdes> PMID:16839884
- Pcdhg: Pcdhg<tm1.1Tman>/Pcdhg<tm1.1Tman> PMID:22884324
- Pex11b (peroxisomal biogenesis factor 11 beta): Pex11b<tm1Sjg>/Pex11b<+> PMID:21954064; Pex11b<tm1Sjg>/Pex11b<tm1Sjg> PMID:21954064
- Pianp (PILR alpha associated neural protein): Pianp<tm1d(KOMP)Wtsi>/Pianp<tm1d(KOMP)Wtsi> PMID:31511635
- Pink1 (PTEN induced putative kinase 1): Pink1<tm1Lex>/Pink1<tm1Lex> PMID:18560593
- Pitx3 (paired-like homeodomain transcription factor 3): Pitx3<tm1Mli>/Pitx3<tm1Mli> PMID:15950611
- Plp2 (proteolipid protein 2): Plp2<tm1Dva>/Y PMID:26512060
- Polb (polymerase (DNA directed), beta): Polb<tm1Koy>/Polb<tm1Koy> PMID:10716939; Polb<tm1.1Jbsw>/Polb<tm1.1Jbsw> PMID:22493258
- Ppil1 (peptidylprolyl isomerase (cyclophilin)-like 1): Ppil1<em3Jgg>/Ppil1<em3Jgg> PMID:33220177; Ppil1<em4Jgg>/Ppil1<em4Jgg> PMID:33220177
- Ppt2 (palmitoyl-protein thioesterase 2): Ppt2<tm1Hof>/Ppt2<tm1Hof> PMID:14528005
- Prdm12 (PR domain containing 12): Prdm12<tm1Ejbd>/Prdm12<tm1Ejbd> PMID:30917309
- Prkn (parkin RBR E3 ubiquitin protein ligase): Prkn<tm1Roo>/Prkn<tm1Roo> PMID:17623040
- Prnp (prion protein): Prnp<tm2Lnq>/Prnp<tm2Lnq> PMID:23959875; Prnp<tm3Lnq>/Prnp<tm3Lnq> PMID:23959875
- Pycr2 (pyrroline-5-carboxylate reductase family, member 2): Pycr2<tm1.1Brre>/Pycr2<tm1.1Brre> PMID:32330411
- Rb1 (RB transcriptional corepressor 1): Rb1<tm1Tyj>/Rb1<tm1Tyj> PMID:12529408; Rb1<tm1Brd>/Rb1<tm1Brd> PMID:1406932; Rb1<tm1Tyj>/Rb1<tm1Tyj> PMID:1406933
- Rbl2 (RB transcriptional corepressor like 2): Rbl2<tm1Mru>/Rbl2<tm1Mru> PMID:9806916
- Rel (Rel proto-oncogene, NFKB subunit): Rel<tm1Hcl>/Rel<tm1Hcl> PMID:15818410
- Rela (Rela proto-oncogene, NFKB subunit): Rela<tm1Bal>/Rela<tm1Bal> PMID:10433815
- Ret (ret proto-oncogene): Ret<tm1Jmi>/Ret<tm1Jmi> PMID:11641220; Ret<tm2.1Heno>/Ret<tm2.1Heno> PMID:18414682
- Rps7 (ribosomal protein S7): Rps7<Zma>/Rps7<+> PMID:23382688
- S1pr1 (sphingosine-1-phosphate receptor 1): S1pr1<tm1Rlp>/S1pr1<tm1Rlp> PMID:22975327
- Sarm1 (sterile alpha and HEAT/Armadillo motif containing 1): Sarm1<tm1.1Diam>/Sarm1<tm1.1Diam> PMID:19587044
- Six1 (sine oculis-related homeobox 1): Six1<tm2Kwk>/Six1<tm2Kwk> PMID:16938278
- Slc18a1 (solute carrier family 18 (vesicular monoamine), member 1): Slc18a1<tm1Dgen>/Slc18a1<tm1Dgen> PMID:23201251
- Sox11 (SRY (sex determining region Y)-box 11): Sox11<tm1.2Llei>/Sox11<tm1.2Llei> PMID:23483698
- Sp9 (trans-acting transcription factor 9): Sp9<tm1.1Zyan>/Sp9<tm1.1Zyan> PMID:27452460
- Sumf1 (sulfatase modifying factor 1): Sumf1<Gt(RST760)Byg>/Sumf1<Gt(RST760)Byg> PMID:17360554
- Syngap1 (synaptic Ras GTPase activating protein 1 homolog (rat)): Syngap1<tm1.1Mabk>/Syngap1<tm1.1Mabk> PMID:15733080
- Tal1 (T cell acute lymphocytic leukemia 1): Tal1<tm2Wehi>/Tal1<tm2Wehi> PMID:10572089
- Trp53bp2 (transformation related protein 53 binding protein 2): Trp53bp2<tm1Xlu>/Trp53bp2<tm1Xlu> PMID:20619750
- Trp73 (transformation related protein 73): Trp73<tm1(cre)Agof>/Trp73<tm1(cre)Agof> PMID:19805388
- Tuba1a (tubulin, alpha 1A): Tuba1a<quas>/Tuba1a<quas> PMID:31386652
- Tubb2b (tubulin, beta 2B class IIB): Tubb2b<brdp>/Tubb2b<brdp> PMID:23727838
- Tubb4a (tubulin, beta 4A class IVA): Tubb4a<Jit>/Tubb4a<Jit> PMID:35171680
- Ugt1a2 (UDP glucuronosyltransferase 1 family, polypeptide A2): Ugt1<tm1.1Afmu>/Ugt1<tm1.1Afmu> PMID:22094718
- Upk1a (uroplakin 1A): Upk1a<em2Mgef>/Upk1a<em2Mgef> PMID:36042152
- Usp14 (ubiquitin specific peptidase 14): Usp14<ax-J>/Usp14<ax-J> PMID:10889334
- Vegfa (vascular endothelial growth factor A): Vegfa<tm1Pec>/Vegfa<tm1Pec> PMID:21828096
- Washc4 (WASH complex subunit 4): Washc4<em1Ssod>/Washc4<em1Ssod> PMID:33749590
- Xrcc2 (X-ray repair complementing 2): Xrcc2<tm1Jtk>/Xrcc2<tm1Jtk> PMID:11118202
- Xrcc4 (X-ray repair complementing 4): Xrcc4<tm1Fwa>/Xrcc4<tm1Fwa> PMID:10716994
- Xrcc5 (X-ray repair complementing 5): Xrcc5<tm1Dbr>/Xrcc5<tm1Dbr> PMID:10716994
- Xrcc6 (X-ray repair cross complementing 6): Xrcc6<tm1Fwa>/Xrcc6<tm1Fwa> PMID:10716994
- Zbtb18 (zinc finger and BTB domain containing 18): Zbtb18<tm1Haok>/Zbtb18<tm1Haok> PMID:19409883; Zbtb18<tm1Haok>/Zbtb18<tm1Haok> PMID:23395638
- Zdhhc13 (zinc finger, DHHC domain containing 13): Zdhhc13<Gt(AC0492)Wtsi>/Zdhhc13<Gt(AC0492)Wtsi> PMID:23077216
- Zdhhc17 (zinc finger, DHHC domain containing 17): Zdhhc17<Gt(RRJ233)Byg>/Zdhhc17<Gt(RRJ233)Byg> PMID:21775500

Further genes annotated to more specific terms (33):
Adcyap1, Akt3, Cast, Cnr1, Cx3cl1, Drd2, Gal, Gclm, Gria2, Grn, Hnrnpab, Hpca, Htra2, Hyou1, Il10, Il6, Lynx1, Mir425, Naip1, Ndfip1, Nos3, Npas4, Ntrk2, Ogg1, Park7,
Psen1, Ptgs2, Rps6ka5, Setx, Slc18a2, Slc22a3, Tmem175, Ucp2
